rno-miR-103-2-5p
Rattus norvegicus, miRDB v6.0

Method: targets predicted by MirTarget, scored from 50 to 100; a score above 80 is most likely real

Predicted targets, score 80 to 90 (85):
Afap1, Afg1l, Ankrd6, Ash1l, Asic2, Atp6v1g1, Atrn, Bivm, Cacnb2, Ccdc125, Cfap206, Cyct, Daam1, Dip2a, Dolk, Dpys, Dsc2, Dtx3l, Eef1akmt2, Efhc2, Eid3, F2r, Fam174a, Galnt13, Gpr85,
Grk3, Hadh, Hcfc2, Hdx, Htt, Il17ra, Iqub, Jpt1, Lin54, Luc7l3, Med17, Mettl14, Nadk, Nexmif, Noa1, Nr3c1, Nt5e, Ntng1, Paip2, Pamr1, Ppfia1, Prkch, Prlhr, Ptp4a1, Rad51,
Rbak, Rnf152, Rnf20, Rpgrip1l, Sash3, Sec23ip, Sema5a, Slc34a1, Slc38a2, Slc6a15, Slc6a5, Smim5, Son, Sptlc2, Stard13, Steap2, Steap3, Taf12, Tcp11l1, Tecpr1, Tigd5, Tmx2, Tnpo2, Tnrc6b, Triqk,
Tspyl1, Tssk1b, Tstd2, Ufm1, Ulk2, Vps26b, Wbp1l, Wdfy2, Zbtb5, Zdhhc17

Predicted targets, score 90 to 100 (36):
- Abcb10 (ATP binding cassette subfamily B member 10)
- Akap10 (A-kinase anchoring protein 10)
- B3galt2 (Beta-1,3-galactosyltransferase 2)
- Cdh11 (cadherin 11)
- Cemip2 (cell migration inducing hyaluronidase 2)
- Cyld (CYLD lysine 63 deubiquitinase)
- Fam98a (family with sequence similarity 98, member A)
- Gria4 (glutamate ionotropic receptor AMPA type subunit 4)
- Igf2r (insulin-like growth factor 2 receptor)
- Lipa (lipase A, lysosomal acid type)
- Lurap1l (leucine rich adaptor protein 1-like)
- Mab21l2 (mab-21 like 2)
- Mbnl2 (muscleblind-like splicing regulator 2)
- Naa30 (N(alpha)-acetyltransferase 30, NatC catalytic subunit)
- Ngef (neuronal guanine nucleotide exchange factor)
- Oxld1 (oxidoreductase-like domain containing 1)
- Padi2 (peptidyl arginine deiminase 2)
- Pitpnm2 (phosphatidylinositol transfer protein, membrane-associated 2)
- Plcxd2 (phosphatidylinositol-specific phospholipase C, X domain containing 2)
- Ppm1l (protein phosphatase, Mg2+/Mn2+ dependent, 1L)
- Prex2 (phosphatidylinositol-3,4,5-trisphosphate-dependent Rac exchange factor 2)
- Prkci (protein kinase C, iota)
- Rcn1 (reticulocalbin 1)
- Rgl1 (ral guanine nucleotide dissociation stimulator like 1)
- Robo2 (roundabout guidance receptor 2)
- Scn7a (sodium voltage-gated channel alpha subunit 7)
- Slc8a1 (solute carrier family 8 member A1)
- Slit2 (slit guidance ligand 2)
- Sofu1 (sperm-oocyte fusion factor 1)
- Spcs2 (signal peptidase complex subunit 2)
- Tada2b (transcriptional adaptor 2B)
- Tfcp2l1 (transcription factor CP2-like 1)
- Trak1 (trafficking kinesin protein 1)
- Vezf1 (vascular endothelial zinc finger 1)
- Vps29 (VPS29 retromer complex component)
- Wsb1 (WD repeat and SOCS box-containing 1)
